Organism: Canis lupus familiaris
Source: Gene Ontology annotations
Aspect: biological process
Evidence codes: IBA biological aspect of ancestor; IEA electronic annotation

Genes annotated directly (2):
- CBARP (CACN subunit beta associated regulatory protein): involved in, IBA; IEA
- STXBP3 (syntaxin binding protein 3): involved in, IEA

GO term: negative regulation of calcium ion-dependent exocytosis
Any process that stops, prevents, or reduces the frequency, rate or extent of calcium ion-dependent exocytosis.
Identifier: GO:0045955
Synonyms: down regulation of calcium ion-dependent exocytosis; down-regulation of calcium ion-dependent exocytosis; downregulation of calcium ion-dependent exocytosis
Parent terms: is a regulation of calcium ion-dependent exocytosis; is a negative regulation of regulated secretory pathway
Regulates: negatively regulates calcium-ion regulated exocytosis
